response to oxidopamine
Homo sapiens, Gene Ontology annotations

Any process that results in a change in state or activity of a cell or an organism (in terms of movement, secretion, enzyme production, gene expression, etc.) as a result of an oxidopamine stimulus.

Identifier: GO:1905841
Parent terms: is a response to catecholamine
Aspect: biological process
Evidence codes: IEA electronic annotation

Genes annotated directly (1):
- SLC6A4 (solute carrier family 6 member 4): involved in, IEA
